Gene list: idiopathic dilated cardiomyopathy
Species: Homo sapiens
Database: Harmonizome dataset GAD Gene-Disease Associations
Description: disease cluster belonging to disease group cardiovascular (Genetic Association Database)
Set type: disease
Association: gene-disease associations curated from genetic association studies
Measurement: genetic association by data aggregation from genome-wide association and other genetic association studies

Genes (11):
ACTC1, CSRP3, LMNA, MYBPC3, MYH7, MYL2, PLN, TCAP, TNNI3, TNNT2, TPM1
